Disease: Alphavirus Infections
Species: Homo sapiens
Database: DisGeNET, all sources
UMLS: C0206752
Class: Disease or Syndrome

Score below 0.1, mostly text-mined (19):
- SH2D3A (SH2 domain containing 3A)
- ARG1 (arginase 1)
- CD74 (CD74 molecule)
- ELAVL1 (ELAV like RNA binding protein 1)
- HLA-DRB1 (major histocompatibility complex, class II, DR beta 1)
- IFNA1 (interferon alpha 1)
- IFNA13 (interferon alpha 13)
- IL10 (interleukin 10)
- TNFRSF9 (TNF receptor superfamily member 9)
- IRF7 (interferon regulatory factor 7)
- OAS3 (2'-5'-oligoadenylate synthetase 3)
- RTN2 (reticulon 2)
- BCAR3 (BCAR3 adaptor protein, NSP family member)
- HMGN4 (high mobility group nucleosomal binding domain 4)
- TSPAN9 (tetraspanin 9)
- MAVS (mitochondrial antiviral signaling protein)
- ERVK-6 (endogenous retrovirus group K member 6, envelope)
- CCR2 (C-C motif chemokine receptor 2)
- ERVK-32 (endogenous retrovirus group K member 32, envelope)
